Organism: Candida dubliniensis CD36
Source: Gene Ontology annotations
Aspect: biological process
Evidence codes: IEA electronic annotation

Genes annotated directly (2):
- IPL1 (aurora kinase): acts upstream of or within, IEA
- CDC28 (cyclin-dependent serine/threonine-protein kinase): acts upstream of or within, IEA

GO term: positive regulation of mitotic chromosome condensation
Any process that activates or increases the frequency, rate or extent of mitotic chromosome condensation.
Identifier: GO:1903380
Synonyms: up regulation of mitotic chromosome condensation; up-regulation of mitotic chromosome condensation; upregulation of mitotic chromosome condensation
Parent terms: is a positive regulation of cell cycle process; is a regulation of mitotic chromosome condensation; is a positive regulation of chromosome condensation
Regulates: positively regulates mitotic chromosome condensation
